Organism: Homo sapiens
Source: KEA3, ARCHS4.coexp library
Content: genes co-expressed with the kinase across public RNA-seq samples

Co-expressed genes (299):
CHPF2, MFAP5, ATP2B4, TNS1, NFE2L1, PXDN, VASN, LZTS2, NEK7, KANK2, TAGLN, MRC2, DOCK1, COL15A1, AMOTL2, HSPB6, GSN, TNS2, CEMIP, AOC3, SGCD, LAMA2, ALDH1L2, JCAD, MYH9,
SCARF2, GPX8, CYTH3, TWIST2, IGFBP4, FKBP9, CD81, OSR2, CNOT12, HEG1, CD248, MARVELD1, TSPAN4, MICAL2, IRAG1, COL4A2, POSTN, NOTCH2, LAMB1, ADAMTS12, LAMC1, ADAMTS7, ZBTB47, MYLK, ELN,
CREB3L1, NID2, ABL1, ANGPTL2, UNC5B, SRPX, NFATC4, DLC1, ECM2, CCN4, GPR176, SLC12A4, SEPTIN11, RPS6KA2, ENG, LOX, TIMP3, ADAMTS5, ADAMTS15, SEC61A1, ACKR4, CDH11, PTK7, DPT, SULF1,
PTPRM, SLIT3, ITGAV, SPARC, ANXA6, CCDC3, CAVIN1, PAMR1, HIC1, SNAI2, CKAP4, GREM1, NTN4, TPM2, COL12A1, PCOLCE, HTRA3, LIMA1, PLPP3, LRRC15, FBLN5, FKBP10, TSPAN9, WNT5A, TMEM119,
COL6A1, SERPINH1, TEAD1, H6PD, P3H3, CYBRD1, EXT1, LAMA4, NFIX, NID1, CERCAM, COL4A1, IGFBP5, CYB5R3, ADAMTS1, NDST1, GAS1, MFGE8, BDKRB2, ITGA11, TBC1D2B, NFIC, SNX33, ACTA2, CALU,
SELENON, RRBP1, ECM1, ITGB5, MXRA8, MXRA7, LPAR1, LOXL1, C1QTNF5, PCDH18, ACTN1, FLNA, SH3D19, CXCL12, EDNRA, IGFBP7, ABI3BP, CLEC3B, PCDHGB5, FERMT2, PHLDB1, AFAP1, ITIH5, C1S, LTBP1,
C1R, QSOX1, MYOF, COL6A3, OSMR, IL6ST, RECK, CHPF, NBL1, TGFB1I1, FBLN2, FBLN1, SKI, PALM2AKAP2, ZC3H7B, LTBP4, CYGB, MXRA5, PLXNB2, WNT5B, C1QTNF1, SMTN, TIMP2, ZNF469, MRGPRF,
DCHS1, MEGF6, CPZ, PXDC1, ADAM33, POFUT2, KIRREL1, CTHRC1, GNG12, PLOD1, SLC2A10, OLFML2B, PTGIS, PLXND1, PLAC9, FMOD, EMILIN1, CTIF, FNDC1, MFAP4, TEAD3, SH3PXD2A, TNXB, COPZ2, CTSK,
FBN1, SSC5D, TLN1, DAB2, TPM4, DKK3, RAB11FIP5, CLMP, ISLR, MSRB3, CDC42BPB, NIBAN2, ZCCHC24, IL1R1, THBS2, VEGFC, SORBS3, CPXM2, EVC, HDLBP, GLIS2, THY1, GPC1, CLIC4, NOTCH3,
EPAS1, MYO1C, ITGA7, DCN, MMP14, COL5A1, LHFPL6, AEBP1, ZBTB4, COL5A2, PRRX2, CRIM1, COL3A1, CCDC80, MAP4, PDLIM7, ADCY6, CRISPLD2, PARVA, COL18A1, LRRC32, MMP2, BGN, FRMD6, TNC,
SH3PXD2B, DDR2, ITGBL1, RHBDF1, ADGRA2, CRTAP, PODN, LTBP3, PRRX1, BMP1, SASH1, FSTL1, ITGA1, NUCB1, COL1A2, CD151, TWSG1, LAMB2, ADAMTSL1, GAS6, LMOD1, ARHGEF17, ANTXR1, FGF7, EFEMP2,
TGFBR2, SOD3, MEDAG, CALD1, ITGB1, MYL9, ADAMTS2, COL14A1, ATP8B2, TNS3, LRP1, TRAM2, COL6A2, RCN3, LTBP2, FN1, SYDE1, LOXL2, COL1A1, SNED1, EHD2, COL16A1, SVEP1, PRELP

Kinase: PDGFRB (platelet derived growth factor receptor beta)
